Organism: Homo sapiens
Source: Enrichr library Orphanet Augmented 2021
Set type: genes associated with a disease
Resource: http://www.orphadata.org/

Genes (101):
ABHD11 AKR1A1 ALG1 ALG3 ALG5 APEX2 APRT ARFIP2 ASL ATG101 BOLA2B BRMS1 BUD31 C14orf119 C8orf76 CIB1 CLIC1 COA4 CYB561D2 DAP3 EBNA1BP2 EIF4A3 EIF6 ETHE1 EXOSC4
GALE GFUS GMPPA HM13 KRTCAP2 LMAN2 LRRC59 MANF MCTS1 METTL1 MLX MRPL14 MRPL21 MRPL52 MRPS12 MRPS15 MRPS7 MYDGF NANS NAT1 NIP7 NME2 NOP16 NTMT1 ORMDL2
PDCD6 PHLDA2 PMM2 PNP POLR1C POP4 PPP1CA PRELID1 PRR13 PSMA4 PSMA5 PSMA6 PSMA7 PSMB1 PSMB3 PSMD8 PSMD9 PSMG3 RCC1 RNF114 ROMO1 RPN1 SDF2L1 SEC13 SEC61B
SELENOS SLC1A5 SLC25A19 SLC25A5 SLC35A2 SLC35B1 SLC50A1 SMAGP SSR2 SSR4 STYXL1 SYNGR2 TALDO1 TBL2 TIMM10 TMED3 TMED9 TMEM208 TUBA1C TXN TXNDC17 UQCC3 VPS25 ZDHHC12 ZNF593
ZNF622

Set: Spondyloepimetaphyseal dysplasia, Genevieve type ORPHA:168454
